USP49
Homo sapiens, Harmonizome dataset Pathway Commons Protein-Protein Interactions

ubiquitin specific peptidase 49.  (NCBI Entrez Gene Database, 25862)

Link: http://www.ncbi.nlm.nih.gov/gene/25862
Set type: interacting protein
Association: protein-protein associations from low-throughput or high-throughput protein-protein interaction data
Measurement: association by data aggregation

Genes (54):
AARSD1, ANKRD28, ANKRD52, CACYBP, CDC37, CETN1, CETN2, CETN3, CLINT1, COPA, DICER1, F7, FKBP5, FKBP6, H2BC21, HADHA, HMX2, HSF2, HSP90AA1, HUWE1, IPO7, IPO9, KRR1, LRPPRC, MCM6,
MED17, MED18, MED8, NUDCD3, NUP85, PDCD2, PPM1G, PPP5C, PPP6R1, PPP6R2, PPP6R3, PRKACA, PSMC5, PTGES3, RBCK1, RPN1, RUVBL1, SHCBP1, SHPRH, SLC39A7, SNRPA1, STAMBPL1, STIP1, STUB1, TRIM35,
UBE2N, UBR5, USP44, YARS2
